decreased incidence of induced tumors
Mus musculus (genes given as human orthologs), Harmonizome dataset MPO Gene-Phenotype Associations

reduced frequency of tumor incidence induced by a carcinogen, mutagen or virus (Mammalian Phenotype Ontology, MP_0002053)

Link: http://www.informatics.jax.org/searches/Phat.cgi?id=MP:0002053
Set type: phenotype
Association: gene-phenotype associations from phenotyping studies of knockout mice
Measurement: association by various assays depending on phenotype

Genes (70):
- AFP (alpha fetoprotein)
- AGTR2 (angiotensin II receptor type 2)
- AHRR (aryl hydrocarbon receptor repressor)
- AR (androgen receptor)
- ARL6IP5 (ARF like GTPase 6 interacting protein 5)
- ASIP (agouti signaling protein)
- BRCA2 (BRCA2 DNA repair associated)
- CACFD1 (calcium channel flower domain containing 1)
- CCL13 (C-C motif chemokine ligand 13)
- CCNG1 (cyclin G1)
- CD151 (CD151 molecule (Raph blood group))
- CD34 (CD34 molecule)
- CDKN1A (cyclin dependent kinase inhibitor 1A)
- CDKN1B (cyclin dependent kinase inhibitor 1B)
- CDKN2A (cyclin dependent kinase inhibitor 2A)
- CEBPB (CCAAT enhancer binding protein beta)
- COPS6 (COP9 signalosome subunit 6)
- CYP1A2 (cytochrome P450 family 1 subfamily A member 2)
- CYP1B1 (cytochrome P450 family 1 subfamily B member 1)
- CYP2E1 (cytochrome P450 family 2 subfamily E member 1)
- DEK (DEK proto-oncogene)
- EIF2S2 (eukaryotic translation initiation factor 2 subunit beta)
- EPHX1 (epoxide hydrolase 1)
- FGF22 (fibroblast growth factor 22)
- FOXN1 (forkhead box N1)
- FZR1 (fizzy and cell division cycle 20 related 1)
- HCST (hematopoietic cell signal transducer)
- HIPK1 (homeodomain interacting protein kinase 1)
- HRAS (HRas proto-oncogene, GTPase)
- IER3 (immediate early response 3)
- IL10 (interleukin 10)
- IL12B (interleukin 12B)
- IL1R1 (interleukin 1 receptor type 1)
- IL23A (interleukin 23 subunit alpha)
- IL6 (interleukin 6)
- IL6R (interleukin 6 receptor)
- ITGB1 (integrin subunit beta 1)
- KRT10 (keratin 10)
- LRIG2 (leucine rich repeats and immunoglobulin like domains 2)
- MGAT3 (beta-1,4-mannosyl-glycoprotein 4-beta-N-acetylglucosaminyltransferase)
- MIF (macrophage migration inhibitory factor)
- MMP1 (matrix metallopeptidase 1)
- MMP11 (matrix metallopeptidase 11)
- MMP19 (matrix metallopeptidase 19)
- MPG (N-methylpurine DNA glycosylase)
- MYD88 (MYD88 innate immune signal transduction adaptor)
- NEU3 (neuraminidase 3)
- PGR (progesterone receptor)
- PIK3CA (phosphatidylinositol-4,5-bisphosphate 3-kinase catalytic subunit alpha)
- PLA2G4A (phospholipase A2 group IVA)
- PLCE1 (phospholipase C epsilon 1)
- PTGER1 (prostaglandin E receptor 1)
- PTGER2 (prostaglandin E receptor 2)
- PTGER4 (prostaglandin E receptor 4)
- PTGS2 (prostaglandin-endoperoxide synthase 2)
- PTP4A3 (protein tyrosine phosphatase 4A3)
- PTPRJ (protein tyrosine phosphatase receptor type J)
- PVR (PVR cell adhesion molecule)
- RALGDS (ral guanine nucleotide dissociation stimulator)
- SKIL (SKI like proto-oncogene)
- SPP1 (secreted phosphoprotein 1)
- STAG1 (STAG1 cohesin complex component)
- TERC (telomerase RNA component)
- TERT (telomerase reverse transcriptase)
- TIAM1 (TIAM Rac1 associated GEF 1)
- TLR4 (toll like receptor 4)
- TNF (tumor necrosis factor)
- TP53 (tumor protein p53)
- TREM1 (triggering receptor expressed on myeloid cells 1)
- TRIM27 (tripartite motif containing 27)
